Gene list: LINC00652
Species: Homo sapiens
Database: Enrichr library lncHUB lncRNA Co-Expression
Set type: genes whose expression correlates most with the named gene across public RNA-seq samples
Resource: https://amp.pharm.mssm.edu/lnchub/

Genes (100):
SHD, CACNG7, JAKMIP2, MIR9-1HG, ASTN1, ALDOC, GRID2, NCAM1, APC2, ADGRL3, PCYT1B, MTSS2, CSPG5, PCDHGA10, PCDHGA4, LHFPL4, BCAN, TSPAN7, MMD2, FAM168A, SOX8, FEZ1, PHYHIPL, PCDHGA12, GPR173,
PCDHGA7, CMTM5, ATCAY, DNAJC18, TCF12, PCDHGA5, APBA2, ATAT1, PCDHGA9, GRIA4, OLIG2, GPM6B, LSAMP, GDAP1L1, RND2, PCDHGB6, TSC22D4, NLGN2, PCDHGA3, HEY1, TRIM9, AMER2, ZDHHC22, GALNT13, DNER,
SCD5, RFTN2, NRXN2, OLIG1, PCDHGB5, CRB1, BAALC, PCDHGB1, RASSF2, THRA, CDH10, GAREM2, PDZD4, PCDHGA11, KCNJ10, FXYD6, PCDHGB4, GRIK4, CRMP1, PPP2R2B, PCDHGA2, ADAM22, PCDHGC4, PCDHGA1, MAP2,
PCDHGA8, DCLK2, LRRTM3, PURG, FAM181B, NLGN3, GRIK2, PCDHGB3, VXN, PCDHGA6, PCDHGC3, PCDHGB7, MAPK8IP1, GPM6A, EPHB1, SYT11, QKI, BTBD17, PCDHGC5, PEA15, ASIC1, SLAIN1, GRIA3, NIM1K, PCDHGB2
